Organism: Mus musculus
Source: Alliance of Genome Resources disease annotations
Evidence codes: IEA electronic annotation

Associated genes (1):
- C2 (complement C2): implicated via orthology, IEA based on C2 (Hsa)

Disease: complement component 2 deficiency
A complement deficiency that is characterized by recurrent bacterial infections, has material basis in autosomal recessive inheritance of mutation in the C2 gene.
Identifier: DOID:0060295
Synonyms: C2D; C2 DEFICIENCY
Parent terms: is a complement deficiency
